Organism: Homo sapiens
Source: Harmonizome dataset PID Pathways
Set type: pathway
Association: protein-pathway associations from curated pathways
Measurement: association by literature curation

Genes (46):
ADAM17 BAG4 BIRC2 BIRC3 CASP8 CAV1 CHUK CYLD FADD IKBKB IKBKG MADD MAP2K3 MAP2K7 MAP3K1 MAP3K3 MAP3K5 MAP3K7 MAP4K2 MAP4K3 MAP4K4 MAP4K5 NFKB1 NRK NSMAF
PRKCI PRKCZ RACK1 RELA RFFL RIPK1 SMPD1 SMPD2 SQSTM1 STAT1 TAB1 TAB2 TNF TNFAIP3 TNFRSF1A TNFRSF1B TNIK TRADD TRAF1 TRAF2 TXN

Gene set: TNF receptor signaling pathway
Link: http://public.ndexbio.org/#/network/316be05e-6196-11e5-8ac5-06603eb7f303
